abnormal tooth root resorption
Mus musculus, Mouse Genome Informatics, Mammalian Phenotype annotations of single-gene genotypes

pathologic resorption in which cementum or dentin is lost from the root of a tooth owing to cementoclastic or osteoclastic activity in conditions such as trauma of occlusion or neoplasms

Identifier: MP:0030524
Synonyms: abnormal dental root resorption
Parent terms: is a abnormal tooth physiology

Genes whose perturbation gives this phenotype (4):
- Ibsp (integrin binding sialoprotein): Ibsp<tm1Jeau>/Ibsp<tm1Jeau> PMID:23183644
- Il1b (interleukin 1 beta): Il1b<tm1Dch>/Il1b<tm1Dch> PMID:15758271
- Postn (periostin, osteoblast specific factor): Postn<tm1Sjc>/Postn<tm1Sjc> PMID:16314533
- Wnt10a (WNT family member 10A): Wnt10a<tm1.1(KOMP)Vlcg>/Wnt10a<tm1.1(KOMP)Vlcg> PMID:25629078
